# dynactin complex

Organism: Homo sapiens
Source: Gene Ontology annotations
Aspect: cellular component
Evidence codes: IBA biological aspect of ancestor; IDA direct assay; IEA electronic annotation; IPI physical interaction; TAS traceable author statement

A 20S multiprotein assembly of total mass about 1.2 MDa that activates dynein-based activity in vivo. A large structural component of the complex is an actin-like 40 nm filament composed of actin-related protein, to which other components attach.

Genes annotated directly (8):
- DCTN6 (dynactin subunit 6): part of, IEA; IBA
- DCTN2 (dynactin subunit 2): part of, IDA PMID:8647893; IEA; IBA
- DCTN5 (dynactin subunit 5): part of, IBA
- ACTR1A (actin related protein 1A): part of, TAS PMID:7696711; IBA
- ACTR1B (actin related protein 1B): part of, TAS PMID:7696711; IBA
- DCTN3 (dynactin subunit 3): part of, IPI with DCTN1 PMID:9722614; TAS PMID:9722614; IEA; IBA
- ACTR10 (actin related protein 10): part of, IBA; IEA
- DCTN4 (dynactin subunit 4): part of, IEA; IBA

Identifier: GO:0005869
Parent terms: is a microtubule associated complex; part of actin cytoskeleton
